myofibrillar myopathy 13 with rimmed vacuoles
Drosophila melanogaster, Alliance of Genome Resources disease annotations

A myofibrillar myopathy that is characterized by progressive muscle weakness and atrophy usually beginning in adulthood, although rare patients may have earlier onset, even in childhood and that has material basis in heterozygous mutation in the HSPB8 gene on chromosome 12q24.

Identifier: DOID:0051045
Synonyms: MFM13; myofibrillar myopathy 13; rimmed vacuolar myopathy
Parent terms: is a autosomal dominant disease; is a myofibrillar myopathy
Evidence codes: IEA electronic annotation

Associated genes (1):
- l(2)efl (lethal (2) essential for life): implicated via orthology, IEA based on HSPB8 (Hsa)
